# negative regulation of lymphocyte proliferation

Organism: Homo sapiens
Source: Harmonizome dataset GO Biological Process Annotations 2015
Set type: biological process

Any process that stops, prevents or reduces the rate or extent of lymphocyte proliferation. (Gene Ontology, GO_0050672)

Genes (50):
- ATM (ATM serine/threonine kinase)
- BMP4 (bone morphogenetic protein 4)
- BTLA (B and T lymphocyte associated)
- BTN2A2 (butyrophilin subfamily 2 member A2)
- CASP3 (caspase 3)
- CBLB (Cbl proto-oncogene B)
- CD274 (CD274 molecule)
- CD276 (CD276 molecule)
- CD300A (CD300a molecule)
- CEBPB (CCAAT enhancer binding protein beta)
- CTLA4 (cytotoxic T-lymphocyte associated protein 4)
- DLG1 (discs large MAGUK scaffold protein 1)
- ERBB2 (erb-b2 receptor tyrosine kinase 2)
- FOXJ1 (forkhead box J1)
- FOXP3 (forkhead box P3)
- GAL (galanin and GMAP prepropeptide)
- GLMN (glomulin)
- HLA-G (major histocompatibility complex, class I, G)
- IDO1 (indoleamine 2,3-dioxygenase 1)
- IHH (Indian hedgehog signaling molecule)
- IL10 (interleukin 10)
- IL2 (interleukin 2)
- IL20RB (interleukin 20 receptor subunit beta)
- IL2RA (interleukin 2 receptor subunit alpha)
- ITCH (itchy E3 ubiquitin protein ligase)
- LILRB1 (leukocyte immunoglobulin like receptor B1)
- LRRC32 (leucine rich repeat containing 32)
- LST1 (leukocyte specific transcript 1)
- LYN (LYN proto-oncogene, Src family tyrosine kinase)
- MNDA (myeloid cell nuclear differentiation antigen)
- NDFIP1 (Nedd4 family interacting protein 1)
- PAWR (pro-apoptotic WT1 regulator)
- PDCD1LG2 (programmed cell death 1 ligand 2)
- PDE5A (phosphodiesterase 5A)
- PELI1 (pellino E3 ubiquitin protein ligase 1)
- PRDM1 (PR/SET domain 1)
- PRNP (prion protein (Kanno blood group))
- PTPN6 (protein tyrosine phosphatase non-receptor type 6)
- RC3H1 (ring finger and CCCH-type domains 1)
- SCGB1A1 (secretoglobin family 1A member 1)
- SFTPD (surfactant protein D)
- SHH (sonic hedgehog signaling molecule)
- SOX11 (SRY-box transcription factor 11)
- TGFB1 (transforming growth factor beta 1)
- TNFRSF13B (TNF receptor superfamily member 13B)
- TNFRSF14 (TNF receptor superfamily member 14)
- TNFRSF21 (TNF receptor superfamily member 21)
- VSIG4 (V-set and immunoglobulin domain containing 4)
- VSIR (V-set immunoregulatory receptor)
- XCL1 (X-C motif chemokine ligand 1)

Link: http://amigo.geneontology.org/amigo/term/GO:0050672
